Organism: Saccharomyces cerevisiae S288C
Source: Gene Ontology annotations
Aspect: biological process
Evidence codes: IBA biological aspect of ancestor

Genes annotated directly (2):
- RAD1 (ssDNA endodeoxyribonuclease RAD1): involved in, IBA
- RAD14 (DNA repair protein RAD14): involved in, IBA

GO term: nucleotide-excision repair involved in interstrand cross-link repair
Any nucleotide-excision repair that is involved in interstrand cross-link repair.
Identifier: GO:1901255
Synonyms: NER involved in ICL repair; NER involved in interstrand cross-link repair; nucleotide-excision repair involved in ICL repair
Parent terms: is a nucleotide-excision repair; part of interstrand cross-link repair
